Organism: Bos taurus
Source: Gene Ontology annotations
Aspect: biological process
Evidence codes: IBA biological aspect of ancestor; IEA electronic annotation; ISS sequence or structural similarity

Genes annotated directly (3):
- DDRGK1 (DDRGK domain containing 1): involved in, IEA; ISS; IBA
- HSPA5 (heat shock protein family A (Hsp70) member 5): involved in, ISS
- UFL1 (UFM1 specific ligase 1): involved in, IEA; ISS

GO term: negative regulation of IRE1-mediated unfolded protein response
Any process that stops, prevents or reduces the frequency, rate or extent of the IRE1-mediated unfolded protein response.
Identifier: GO:1903895
Synonyms: down regulation of endoplasmic reticulum unfolded protein response; IRE1 signaling; down regulation of IRE1 branch of UPR; down regulation of IRE1-mediated unfolded protein response; down regulation of UPR signaling by IRE1 stress sensor; down-regulation of endoplasmic reticulum unfolded protein response; IRE1 signaling; down-regulation of IRE1 branch of UPR
Parent terms: is a negative regulation of endoplasmic reticulum unfolded protein response; is a regulation of IRE1-mediated unfolded protein response
Regulates: negatively regulates IRE1-mediated unfolded protein response
